Organism: Escherichia coli K-12
Source: Gene Ontology annotations
Aspect: molecular function
Evidence codes: EXP inferred from experiment; IBA biological aspect of ancestor; IEA electronic annotation

Genes annotated directly (1):
- codB: enables, EXP PMID:1640834; IEA; IBA

GO term: cytosine transmembrane transporter activity
Enables the transfer of cytosine, 4-amino-2-hydroxypyrimidine from one side of a membrane to the other.
Identifier: GO:0015209
Parent terms: is a pyrimidine nucleobase transmembrane transporter activity
